Gingival fibromatosis 2
Homo sapiens, Enrichr library Rare Diseases AutoRIF Gene Lists

Set type: genes associated with a disease
Resource: https://amp.pharm.mssm.edu/geneshot/

Genes (53):
KCNQ1, SOS2, HLA-B, CTRL, GMNN, TGFB1, MKI67, SCD, FOXP3, MMP2, CCN2, MAP2K6, ANTXR2, CYP1B1, CD163, KCNJ2, HBD, SRI, SOS1, HBG1, HLA-A, HBB, HBG2, OPRM1, CAMK4,
RASA1, MCM5, CD4, COL6A1, SERPINH1, MYC, ERBB2, KCNH1, TAT, KY, IL17C, IL15, HLA-C, FAS, GRB2, HGF, FAM20A, PCNA, GAL, BAX, CD44, MMP1, NPL, CDKN1C, ATP6V1B2,
MCM2, EGFR, SRD5A2
